microRNA set: RP11-184E9.1
Species: Homo sapiens
Database: miEAA, NPInter mature

microRNAs (11):
hsa-miR-129-5p hsa-miR-320b hsa-miR-320c hsa-miR-320d hsa-miR-375-3p hsa-miR-376a-3p hsa-miR-376b-3p hsa-miR-4429 hsa-miR-455-3p hsa-miR-487a-3p hsa-miR-539-3p
